Compound: PD231906
Species: Homo sapiens
Database: Probes & Drugs

Targets (4):
- CYP3A4 (cytochrome P450 family 3 subfamily A member 4): biochemical pActivity 6.75
- CYP2C9 (cytochrome P450 family 2 subfamily C member 9): biochemical pActivity 6.75
- CYP2C19 (cytochrome P450 family 2 subfamily C member 19): biochemical pActivity 4.85
- NPSR1 (neuropeptide S receptor 1): biochemical pActivity 5.4
